# Hyperalgesia, Thermal

Organism: Homo sapiens
Source: DisGeNET, curated associations
Class: Sign or Symptom

Associated genes (84):
- TRPV1 (transient receptor potential cation channel subfamily V member 1): score 0.40; CTD; 4 papers
- TNF (tumor necrosis factor): score 0.33; CTD; 11 papers
- IL1B (interleukin 1 beta): score 0.32; CTD; 6 papers
- GDNF (glial cell derived neurotrophic factor): score 0.31; CTD; 1 papers
- HMGB1 (high mobility group box 1): score 0.31; CTD; 1 papers
- IL1RN (interleukin 1 receptor antagonist): score 0.31; CTD; 4 papers
- IL10 (interleukin 10): score 0.31; CTD; 2 papers
- OPRM1 (opioid receptor mu 1): score 0.31; CTD; 1 papers
- P2RX3 (purinergic receptor P2X 3): score 0.31; CTD; 1 papers
- PNOC (prepronociceptin): score 0.31; CTD; 2 papers
- PRKCE (protein kinase C epsilon): score 0.31; CTD; 3 papers
- MAPK8 (mitogen-activated protein kinase 8): score 0.31; CTD; 1 papers
- CCL2 (C-C motif chemokine ligand 2): score 0.31; CTD; 1 papers
- TAC1 (tachykinin precursor 1): score 0.31; CTD; 9 papers
- P2RX2 (purinergic receptor P2X 2): score 0.31; CTD; 1 papers
- ADM (adrenomedullin): score 0.30; CTD; 1 papers
- AGER (advanced glycosylation end-product specific receptor): score 0.30; CTD; 1 papers
- AGT (angiotensinogen): score 0.30; CTD; 1 papers
- AIF1 (allograft inflammatory factor 1): score 0.30; CTD; 1 papers
- ALOX12 (arachidonate 12-lipoxygenase, 12S type): score 0.30; CTD; 1 papers
- ALOX5 (arachidonate 5-lipoxygenase): score 0.30; CTD; 1 papers
- AVP (arginine vasopressin): score 0.30; CTD; 1 papers
- BDKRB1 (bradykinin receptor B1): score 0.30; CTD; 3 papers
- BDKRB2 (bradykinin receptor B2): score 0.30; CTD; 3 papers
- CACNA2D1 (calcium voltage-gated channel auxiliary subunit alpha2delta 1): score 0.30; CTD; 3 papers
- CALCA (calcitonin related polypeptide alpha): score 0.30; CTD; 4 papers
- CAMK2A (calcium/calmodulin dependent protein kinase II alpha): score 0.30; CTD; 1 papers
- CCKBR (cholecystokinin B receptor): score 0.30; CTD; 1 papers
- CNR1 (cannabinoid receptor 1): score 0.30; CTD; 1 papers
- CNR2 (cannabinoid receptor 2): score 0.30; CTD; 2 papers
- COMT (catechol-O-methyltransferase): score 0.30; CTD; 1 papers
- CRHR1 (corticotropin releasing hormone receptor 1): score 0.30; CTD; 1 papers
- CSK (C-terminal Src kinase): score 0.30; CTD; 1 papers
- DRD3 (dopamine receptor D3): score 0.30; CTD; 1 papers
- EDN1 (endothelin 1): score 0.30; CTD; 1 papers
- FOS (Fos proto-oncogene, AP-1 transcription factor subunit): score 0.30; CTD; 1 papers
- GFAP (glial fibrillary acidic protein): score 0.30; CTD; 1 papers
- GRIN1 (glutamate ionotropic receptor NMDA type subunit 1): score 0.30; CTD; 1 papers
- GRIN2B (glutamate ionotropic receptor NMDA type subunit 2B): score 0.30; CTD; 1 papers
- HOXD1 (homeobox D1): score 0.30; CTD; 1 papers
- HTR2A (5-hydroxytryptamine receptor 2A): score 0.30; CTD; 2 papers
- IGF1 (insulin like growth factor 1): score 0.30; CTD; 1 papers
- IL1A (interleukin 1 alpha): score 0.30; CTD; 1 papers
- IL6 (interleukin 6): score 0.30; CTD; 3 papers
- CXCL8 (C-X-C motif chemokine ligand 8): score 0.30; CTD; 2 papers
- INSR (insulin receptor): score 0.30; CTD; 1 papers
- ITGA2 (integrin subunit alpha 2): score 0.30; CTD; 1 papers
- KNG1 (kininogen 1): score 0.30; CTD; 17 papers
- MC1R (melanocortin 1 receptor): score 0.30; CTD; 1 papers
- MMP3 (matrix metallopeptidase 3): score 0.30; CTD; 1 papers
- MPZ (myelin protein zero): score 0.30; CTD; 1 papers
- NGF (nerve growth factor): score 0.30; CTD; 1 papers
- NOS1 (nitric oxide synthase 1): score 0.30; CTD; 1 papers
- NOS2 (nitric oxide synthase 2): score 0.30; CTD; 2 papers
- NTF3 (neurotrophin 3): score 0.30; CTD; 1 papers
- TNFRSF11B (TNF receptor superfamily member 11b): score 0.30; CTD; 1 papers
- PDYN (prodynorphin): score 0.30; CTD; 1 papers
- PRKCG (protein kinase C gamma): score 0.30; CTD; 2 papers
- PRKCZ (protein kinase C zeta): score 0.30; CTD; 1 papers
- MAPK1 (mitogen-activated protein kinase 1): score 0.30; CTD; 2 papers
- MAPK3 (mitogen-activated protein kinase 3): score 0.30; CTD; 2 papers
- MAPK7 (mitogen-activated protein kinase 7): score 0.30; CTD; 1 papers
- MAPK9 (mitogen-activated protein kinase 9): score 0.30; CTD; 1 papers
- PTGER1 (prostaglandin E receptor 1): score 0.30; CTD; 1 papers
- PTGS1 (prostaglandin-endoperoxide synthase 1): score 0.30; CTD; 1 papers
- PTGS2 (prostaglandin-endoperoxide synthase 2): score 0.30; CTD; 2 papers
- PTHLH (parathyroid hormone like hormone): score 0.30; CTD; 1 papers
- RAF1 (Raf-1 proto-oncogene, serine/threonine kinase): score 0.30; CTD; 1 papers
- SCN10A (sodium voltage-gated channel alpha subunit 10): score 0.30; CTD; 1 papers
- SPARC (secreted protein acidic and cysteine rich): score 0.30; CTD; 1 papers
- SYN2 (synapsin II): score 0.30; CTD; 1 papers
- TACR1 (tachykinin receptor 1): score 0.30; CTD; 2 papers
- THBD (thrombomodulin): score 0.30; CTD; 1 papers
- VIP (vasoactive intestinal peptide): score 0.30; CTD; 1 papers
- CACNA1H (calcium voltage-gated channel subunit alpha1 H): score 0.30; CTD; 2 papers
- TRPA1 (transient receptor potential cation channel subfamily A member 1): score 0.30; CTD; 3 papers
- CARTPT (CART prepropeptide): score 0.30; CTD; 1 papers
- MFN2 (mitofusin 2): score 0.30; CTD; 1 papers
- PROKR1 (prokineticin receptor 1): score 0.30; CTD; 1 papers
- SCN11A (sodium voltage-gated channel alpha subunit 11): score 0.30; CTD; 1 papers
- GAL (galanin and GMAP prepropeptide): score 0.30; CTD; 1 papers
- SLC12A5 (solute carrier family 12 member 5): score 0.30; CTD; 1 papers
- TRPV4 (transient receptor potential cation channel subfamily V member 4): score 0.30; CTD; 1 papers
- PROK2 (prokineticin 2): score 0.30; CTD; 1 papers

UMLS: C0751214
